Organism: Homo sapiens
Source: miEAA, miRPathDB GO Molecular function mature

microRNAs (3):
- hsa-miR-208b-3p
- hsa-miR-19a-3p
- hsa-miR-155-5p

microRNA set: phosphatidylinositol phosphate binding
